PMC3102668-pone.0019774.s021.xls-LR5 Vs LR4-up Regulation-Human Gene
Homo sapiens, Enrichr library Rummagene signatures

Study: PMC3102668
Set type: gene sets mined from supplementary tables of open-access papers
Resource: https://rummagene.com/

Labelled up (31):
- ACADS (acyl-CoA dehydrogenase short chain)
- ACSL4 (acyl-CoA synthetase long chain family member 4)
- ADSL (adenylosuccinate lyase)
- AKR1B1 (aldo-keto reductase family 1 member B)
- ATP5F1A (ATP synthase F1 subunit alpha)
- ATP5F1B (ATP synthase F1 subunit beta)
- BIRC3 (baculoviral IAP repeat containing 3)
- CAV1 (caveolin 1)
- CAV2 (caveolin 2)
- CDH5 (cadherin 5)
- CKM (creatine kinase, M-type)
- CKS1B (CDC28 protein kinase regulatory subunit 1B)
- COX17 (cytochrome c oxidase copper chaperone COX17)
- COX7C (cytochrome c oxidase subunit 7C)
- ENO3 (enolase 3)
- GHR (growth hormone receptor)
- HSP90B1 (heat shock protein 90 beta family member 1)
- HSP90B2P (heat shock protein 90 beta family member 2, pseudogene)
- IDH3B (isocitrate dehydrogenase (NAD(+)) 3 non-catalytic subunit beta)
- MYH7 (myosin heavy chain 7)
- MYL11 (myosin light chain 11)
- NDUFS2 (NADH:ubiquinone oxidoreductase core subunit S2)
- PSMC1 (proteasome 26S subunit, ATPase 1)
- RAB13 (RAB13, member RAS oncogene family)
- RPS20 (ribosomal protein S20)
- RPSA (ribosomal protein SA)
- RPSA2 (ribosomal protein SA 2)
- SLC2A4 (solute carrier family 2 member 4)
- TNXA (tenascin XA (pseudogene))
- TNXB (tenascin XB)
- TPM2 (tropomyosin 2)
